Organism: Dictyostelium discoideum
Source: Gene Ontology annotations
Aspect: biological process
Evidence codes: ISS sequence or structural similarity

Genes annotated directly (1):
- DDB_G0288723 (UPF0553 family protein): involved in, ISS

Further genes annotated to more specific terms (7):
dgk, dak, thyB, adk, adkA, pgmB, hprT

GO term: nucleoside salvage
Any process which produces a nucleotide, a nucleobase linked to either beta-D-ribofuranose (ribonucleoside) or 2-deoxy-beta-D-ribofuranose (a deoxyribonucleotide), from derivatives of it without de novo synthesis.
Identifier: GO:0043174
Parent terms: is a nucleoside biosynthetic process; is a metabolic compound salvage
Child terms with annotated genes: purine ribonucleoside salvage (4); pyrimidine nucleoside salvage (2); purine deoxyribonucleoside salvage (1)
